abnormal paired-pulse inhibition
Mus musculus (genes given as human orthologs), Harmonizome dataset MPO Gene-Phenotype Associations

defects in the suppressive response of central synapses when activated twice in rapid succession; indicative of defects in short-term plasticity due to lack of inhibition of neurotransmitter release at the second stimulus (Mammalian Phenotype Ontology, MP_0004807)

Link: http://www.informatics.jax.org/searches/Phat.cgi?id=MP:0004807
Set type: phenotype
Association: gene-phenotype associations from phenotyping studies of knockout mice
Measurement: association by various assays depending on phenotype

Genes (7):
- AGRN (agrin)
- CACNA1A (calcium voltage-gated channel subunit alpha1 A)
- CPLX1 (complexin 1)
- PCDH17 (protocadherin 17)
- RIMS1 (regulating synaptic membrane exocytosis 1)
- RLN3 (relaxin 3)
- STX1B (syntaxin 1B)
